Mesothelial Cell Lung CL:0000077
Mus musculus, Enrichr library Tabula Muris

Set type: marker genes of a cell type
Resource: https://tabula-muris.ds.czbiohub.org/

Genes (57):
Bdnf, Birc7, Ccdc150, Cdh12, Cdh3, Chst4, Cldn15, Col11a2, Col6a5, Crb2, Cux2, Cybrd1, Flrt1, Foxo6, Fras1, Frmd3, Fxyd7, Gfra4, Grip1, Il22ra1, Ildr2, Jph4, Kcnd3, Kcnk7, Kcnv2,
Kif17, Lancl3, Lrrn4, Mctp2, Msln, Myom3, Nfe2l3, Npas3, Hrg, Nxph1, Onecut2, Pkhd1l1, Plxnb3, Prlr, Psrc1, Rnf112, Rpp25, Rs1, Rspo1, Scrg1, Shisa7, Slc38a11, Slc5a8, Slitrk4, Smyd1,
Sntg1, Synpo2, Tmem151a, Upk3b, Wt1, Xkr4, Zdbf2
